Organism: Homo sapiens
Source: Alliance of Genome Resources disease annotations
Evidence codes: IAGP association of genotype and phenotype; IEA electronic annotation

Associated genes (34):
- ADRB1 (adrenoceptor beta 1): implicated, IAGP
- BACE1 (beta-secretase 1): marker via orthology, IEA based on Bace1 (Rno)
- BDNF (brain derived neurotrophic factor): marker via orthology, IEA based on Bdnf (Rno)
- BHLHE41 (basic helix-loop-helix family member e41): implicated, IAGP
- CLOCK (clock circadian regulator): implicated via orthology, IEA based on Clock (Mmu)
- CRH (corticotropin releasing hormone): marker via orthology, IEA based on Crh (Rno)
- CST3 (cystatin C): marker via orthology, IEA based on Cst3 (Rno)
- CTSH (cathepsin H): marker via orthology, IEA based on Ctsh (Rno)
- CTTN (cortactin): marker via orthology, IEA based on Cttn (Rno)
- DLAT (dihydrolipoamide S-acetyltransferase): marker via orthology, IEA based on Dlat (Rno)
- DRD1 (dopamine receptor D1): marker via orthology, IEA based on Drd1 (Rno)
- EDN3 (endothelin 3): implicated, IAGP PMID:8696331
- EEF2 (eukaryotic translation elongation factor 2): marker via orthology, IEA based on Eef2 (Rno)
- GHRH (growth hormone releasing hormone): marker via orthology, IEA based on Ghrh (Rno)
- GHRHR (growth hormone releasing hormone receptor): marker via orthology, IEA based on Ghrhr (Rno)
- GRIN2B (glutamate ionotropic receptor NMDA type subunit 2B): marker via orthology, IEA based on Grin2b (Rno)
- GSR (glutathione-disulfide reductase): marker via orthology, IEA based on Gsr (Rno)
- IGF1R (insulin like growth factor 1 receptor): implicated via orthology, IEA based on InR (Dme)
- INSR (insulin receptor): implicated via orthology, IEA based on InR (Dme)
- INSRR (insulin receptor related receptor): implicated via orthology, IEA based on InR (Dme)
- MAP2K4 (mitogen-activated protein kinase kinase 4): marker via orthology, IEA based on Map2k4 (Rno)
- MIR223 (microRNA 223): marker via orthology, IEA based on Mir223 (Rno)
- NAMPT (nicotinamide phosphoribosyltransferase): marker via orthology, IEA based on Nampt (Rno)
- NF1 (neurofibromin 1): implicated via orthology, IEA based on Nf1 (Dme)
- NGB (neuroglobin): marker via orthology, IEA based on Ngb (Rno)
- NPSR1 (neuropeptide S receptor 1): implicated, IAGP
- NPY (neuropeptide Y): marker via orthology, IEA based on Npy (Rno)
- NRGN (neurogranin): marker via orthology, IEA based on Nrgn (Rno)
- POMC (proopiomelanocortin): marker via orthology, IEA based on Pomc (Rno)
- TFAP2A (transcription factor AP-2 alpha): implicated via orthology, IEA based on TfAP-2 (Dme)
- TFAP2B (transcription factor AP-2 beta): implicated via orthology, IEA based on TfAP-2 (Dme)
- TFAP2C (transcription factor AP-2 gamma): implicated via orthology, IEA based on TfAP-2 (Dme)
- TFAP2D (transcription factor AP-2 delta): implicated via orthology, IEA based on TfAP-2 (Dme)
- TFAP2E (transcription factor AP-2 epsilon): implicated via orthology, IEA based on TfAP-2 (Dme)

Further genes annotated to more specific terms (105):
- AANAT (aralkylamine N-acetyltransferase)
- ABCB1 (ATP binding cassette subfamily B member 1)
- ACE (angiotensin I converting enzyme)
- ADIPOQ (adiponectin, C1Q and collagen domain containing)
- ADORA1 (adenosine A1 receptor)
- APP (amyloid beta precursor protein)
- ATXN3 (ataxin 3)
- BMP7 (bone morphogenetic protein 7)
- BTBD9 (BTB domain containing 9)
- CCL2 (C-C motif chemokine ligand 2)
- CCL5 (C-C motif chemokine ligand 5)
- CD40LG (CD40 ligand)
- CHKB (choline kinase beta)
- CHRNA2 (cholinergic receptor nicotinic alpha 2 subunit)
- CNP (2',3'-cyclic nucleotide 3' phosphodiesterase)
- CRP (C-reactive protein)
- CRY1 (cryptochrome circadian regulator 1)
- CSNK1A1 (casein kinase 1 alpha 1)
- CSNK1A1L (casein kinase 1 alpha 1 like)
- CSNK1D (casein kinase 1 delta)
- CSNK1E (casein kinase 1 epsilon)
- CTSS (cathepsin S)
- CXCL6 (C-X-C motif chemokine ligand 6)
- CYBA (cytochrome b-245 alpha chain)
- CYSLTR1 (cysteinyl leukotriene receptor 1)
- CYSLTR2 (cysteinyl leukotriene receptor 2)
- DNMT1 (DNA methyltransferase 1)
- DRD3 (dopamine receptor D3)
- EDN1 (endothelin 1)
- EDNRA (endothelin receptor type A)
- GC (GC vitamin D binding protein)
- GHRL (ghrelin and obestatin prepropeptide)
- GHSR (growth hormone secretagogue receptor)
- HBB (hemoglobin subunit beta)
- HCRT (hypocretin neuropeptide precursor)
- HCRTR2 (hypocretin receptor 2)
- HLA-DPB1 (major histocompatibility complex, class II, DP beta 1)
- HLA-DQA1 (major histocompatibility complex, class II, DQ alpha 1)
- HLA-DQB1 (major histocompatibility complex, class II, DQ beta 1)
- HLA-DRB1 (major histocompatibility complex, class II, DR beta 1)
- HMOX1 (heme oxygenase 1)
- HP (haptoglobin)
- HTR2A (5-hydroxytryptamine receptor 2A)
- ICAM1 (intercellular adhesion molecule 1)
- IL10 (interleukin 10)
- IL18 (interleukin 18)
- IL1B (interleukin 1 beta)
- IL33 (interleukin 33)
- IL33R (interleukin 33 receptor)
- IL6 (interleukin 6)
- IL6R (interleukin 6 receptor)
- INS (insulin)
- LBP (lipopolysaccharide binding protein)
- LBX1 (ladybird homeobox 1)
- LEP (leptin)
- LEPR (leptin receptor)
- LGI1 (leucine rich glioma inactivated 1)
- LTC4S (leukotriene C4 synthase)
- MAPT (microtubule associated protein tau)
- MEIS1 (Meis homeobox 1)
- MEIS2 (Meis homeobox 2)
- MEIS3 (Meis homeobox 3)
- MEIS3P1 (Meis homeobox 3 pseudogene 1)
- MEIS3P2 (Meis homeobox 3 pseudogene 2)
- MIR146A (microRNA 146a)
- MMP9 (matrix metallopeptidase 9)
- MOG (myelin oligodendrocyte glycoprotein)
- MUC1 (mucin 1, cell surface associated)
- MYO1H (myosin IH)
- NEFL (neurofilament light chain)
- NGF (nerve growth factor)
- NOS2 (nitric oxide synthase 2)
- NOS3 (nitric oxide synthase 3)
- NR3C1 (nuclear receptor subfamily 3 group C member 1)
- NRG1 (neuregulin 1)
- NTRK1 (neurotrophic receptor tyrosine kinase 1)
- PER2 (period circadian regulator 2)
- PER3 (period circadian regulator 3)
- PHOX2B (paired like homeobox 2B)
- PLA2G7 (phospholipase A2 group VII)
- PRNP (prion protein (Kanno blood group))
- PTGS2 (prostaglandin-endoperoxide synthase 2)
- PTPRD (protein tyrosine phosphatase receptor type D)
- PTX3 (pentraxin 3)
- RELA (RELA proto-oncogene, NF-kB subunit)
- S100B (S100 calcium binding protein B)
- SERPINE1 (serpin family E member 1)
- SFTPB (surfactant protein B)
- SLC11A2 (solute carrier family 11 member 2)
- SLC6A4 (solute carrier family 6 member 4)
- SLC9A3 (solute carrier family 9 member A3)
- TAC1 (tachykinin precursor 1)
- TACR1 (tachykinin receptor 1)
- TARDBP (TAR DNA binding protein)
- TBP (TATA-box binding protein)
- TF (transferrin)
- TGIF2 (TGFB induced factor homeobox 2)
- TGIF2LX (TGFB induced factor homeobox 2 like X-linked)
- TIMELESS (timeless circadian regulator)
- TLX3 (T cell leukemia homeobox 3)
- TNF (tumor necrosis factor)
- TNFRSF1A (TNF receptor superfamily member 1A)
- TPH2 (tryptophan hydroxylase 2)
- TPTEP2-CSNK1E (TPTEP2-CSNK1E readthrough)
- VDR (vitamin D receptor)

Disease: sleep disorder
A disease of mental health that involves disruption of sleep patterns.
Identifier: DOID:535
Synonyms: long sleeper syndrome; non-organic sleep disorder; sleep disorders; Sleep Related Neurogenic Tachypnea; Sleep Wake Disorder; sleep wake disorders
Parent terms: is a disease of mental health; is a Neurologic Manifestations
Child terms with annotated genes: advanced sleep phase syndrome (10); familial temporal lobe epilepsy 1 (1); bruxism (1); Dyssomnias (105); Parasomnias (14)
